# map1b

Organism: Homo sapiens
Source: Harmonizome dataset GeneRIF Biological Term Annotations
Set type: biological term
Association: gene-biological term associations from literature-supported statements describing functions of genes
Measurement: association by literature curation

microtubule-associated protein 1B. This gene encodes a protein that belongs to the microtubule-associated protein family. The proteins of this family are thought to be involved in microtubule assembly, which is an essential step in neurogenesis. The product of this gene is a precursor polypeptide that presumably undergoes proteolytic processing to generate the final MAP1B heavy chain and LC1 light chain. Gene knockout studies of the mouse microtubule-associated protein 1B gene suggested an important role in development and function of the nervous system. [provided by RefSeq, Jul 2008] (NCBI Entrez Gene Database, 4131)

Genes (10):
BCL11A, DAPK1, KIF21A, LRRK2, MAP1A, MAP1B, MAP1S, SPP1, STAU2, TP53
